Organism: Homo sapiens
Source: Enrichr library Jensen TISSUES (part 3 of 5)
Set type: genes or proteins expressed in a tissue or cell type
Resource: http://tissues.jensenlab.org/

Genes, continued:
IRF2BPL, IRF3, IRF4, IRF5, IRF6, IRF7, IRF8, IRF9, IRGC, IRGQ, IRS1, IRS2, IRS4, IRX1, IRX2, IRX3, IRX5, IRX6, ISCA1, ISCA2, ISCU, ISG15, ISG20, ISG20L2, ISLR,
ISLR2, ISM1, ISM2, ISOC1, ISOC2, IST1, ISX, ISY1, ISYNA1, ITCH, ITFG1, ITFG2, ITGA1, ITGA10, ITGA11, ITGA2, ITGA3, ITGA5, ITGA6, ITGA7, ITGA8, ITGA9, ITGAD, ITGAE, ITGAL,
ITGAM, ITGAV, ITGAX, ITGB1, ITGB1BP1, ITGB1BP2, ITGB2, ITGB3BP, ITGB4, ITGB5, ITGB6, ITGB7, ITGB8, ITGBL1, ITIH1, ITIH3, ITIH5, ITIH6, ITLN1, ITLN2, ITM2A, ITM2B, ITM2C, ITPA, ITPK1,
ITPKB, ITPKC, ITPR1, ITPR2, ITPR3, ITPRID2, ITPRIP, ITPRIPL2, ITSN1, ITSN2, IVD, IVL, IVNS1ABP, IWS1, IZUMO2, IZUMO3, IZUMO4, JADE1, JADE2, JADE3, JAG1, JAG2, JAGN1, JAK1, JAK2,
JAKMIP2, JAM2, JAM3, JAML, JARID2, JAZF1, JCAD, JCHAIN, JDP2, JKAMP, JMJD1C, JMJD4, JMJD6, JMJD8, JMY, JOSD1, JOSD2, JPH1, JPH2, JPT1, JPT2, JRKL, JTB, JUN, JUNB,
JUND, JUP, KALRN, KANK1, KANK2, KANK3, KANK4, KANSL1, KANSL1L, KANSL2, KANSL3, KARS1, KASH5, KAT14, KAT2A, KAT2B, KAT5, KAT6A, KAT6B, KAT7, KAT8, KATNA1, KATNAL1, KATNAL2, KATNB1,
KATNBL1, KATNIP, KAZALD1, KAZN, KBTBD11, KBTBD12, KBTBD13, KBTBD2, KBTBD3, KBTBD4, KBTBD6, KBTBD7, KBTBD8, KCMF1, KCNA1, KCNA10, KCNA4, KCNA5, KCNA6, KCNAB1, KCNAB2, KCNB1, KCNC1, KCNC2, KCNC4,
KCND1, KCND3, KCNE1, KCNE3, KCNE4, KCNF1, KCNG1, KCNG2, KCNH2, KCNH5, KCNH6, KCNH7, KCNIP1, KCNIP2, KCNIP3, KCNJ1, KCNJ10, KCNJ11, KCNJ12, KCNJ13, KCNJ15, KCNJ16, KCNJ2, KCNJ3, KCNJ4,
KCNJ5, KCNJ5-AS1, KCNJ6, KCNJ8, KCNK1, KCNK10, KCNK15, KCNK16, KCNK17, KCNK18, KCNK3, KCNK5, KCNK6, KCNMA1, KCNMB1, KCNMB2, KCNMB3, KCNMB4, KCNN2, KCNN3, KCNN4, KCNQ1, KCNQ2, KCNQ3, KCNQ4,
KCNQ5, KCNRG, KCNS2, KCNS3, KCNT2, KCTD1, KCTD10, KCTD11, KCTD12, KCTD13, KCTD15, KCTD16, KCTD17, KCTD18, KCTD19, KCTD2, KCTD20, KCTD21, KCTD3, KCTD4, KCTD5, KCTD6, KCTD9, KDELR1, KDELR2,
KDELR3, KDF1, KDM1A, KDM1B, KDM2A, KDM2B, KDM3A, KDM3B, KDM4A, KDM4B, KDM4C, KDM4E, KDM5A, KDM5B, KDM5C, KDM5D, KDM6A, KDM6B, KDM7A, KDM8, KDR, KDSR, KEAP1, KEL, KERA,
KGD4, KHDC3L, KHDC4, KHDRBS1, KHDRBS3, KHK, KHNYN, KHSRP, KIAA0087, KIAA0232, KIAA0319, KIAA0319L, KIAA0513, KIAA0586, KIAA0753, KIAA0825, KIAA0930, KIAA1143, KIAA1191, KIAA1217, KIAA1328, KIAA1549, KIAA1549L, KIAA1586, KIAA1614,
KIAA1671, KIAA1755, KIAA1958, KIAA2013, KICS2, KIDINS220, KIF11, KIF12, KIF13A, KIF13B, KIF14, KIF15, KIF16B, KIF17, KIF18A, KIF18B, KIF19, KIF1A, KIF1B, KIF1C, KIF20A, KIF20B, KIF21A, KIF21B, KIF22,
KIF23, KIF25, KIF26A, KIF26B, KIF27, KIF2A, KIF2B, KIF2C, KIF3A, KIF3B, KIF3C, KIF4A, KIF4B, KIF5A, KIF5B, KIF5C, KIF6, KIF7, KIF9, KIFAP3, KIFBP, KIFC1, KIFC2, KIFC3, KIN,
KIR3DX1, KIRREL1, KISS1, KIT, KITLG, KLB, KLC1, KLC2, KLC3, KLC4, KLF10, KLF11, KLF12, KLF13, KLF15, KLF16, KLF17, KLF2, KLF3, KLF4, KLF5, KLF6, KLF7, KLF8, KLF9,
KLHDC1, KLHDC10, KLHDC2, KLHDC3, KLHDC4, KLHDC8A, KLHDC8B, KLHDC9, KLHL1, KLHL11, KLHL12, KLHL13, KLHL14, KLHL15, KLHL17, KLHL18, KLHL2, KLHL20, KLHL21, KLHL23, KLHL24, KLHL25, KLHL26, KLHL27, KLHL28,
KLHL29, KLHL3, KLHL30, KLHL31, KLHL34, KLHL35, KLHL36, KLHL38, KLHL41, KLHL42, KLHL5, KLHL6, KLHL7, KLHL8, KLHL9, KLK1, KLK10, KLK13, KLK14, KLK5, KLK7, KLKB1, KLRB1, KLRC3, KLRG1,
KLRK1, KM-PA-2, KMO, KMT2A, KMT2C, KMT2D, KMT2E, KMT5A, KMT5B, KMT5C, KNCN, KNG1, KNL1, KNOP1, KNSTRN, KNTC1, KPNA1, KPNA2, KPNA3, KPNA4, KPNA5, KPNA6, KPNA7, KPNB1, KPTN,
KRABD1, KRABD2, KRABD3, KRABD4, KRABD5, KRAS, KRCC1, KREMEN1, KRI1, KRIT1, KRR1, KRT10, KRT10-AS1, KRT13, KRT15, KRT18, KRT19, KRT20, KRT222, KRT23, KRT24, KRT25, KRT37, KRT38, KRT4,
KRT40, KRT6B, KRT71, KRT73, KRT75, KRT76, KRT8, KRT80, KRT82, KRT86, KRT9, KRTAP20-3, KRTAP21-3, KRTAP22-2, KRTAP23-1, KRTAP24-1, KRTAP25-1, KRTAP27-1, KRTAP8-1, KRTCAP2, KSR1, KSR2, KTI12, KTN1, KXD1,
KY, KYAT1, KYAT3, KYNU, L1CAM, L1TD1, L2HGDH, L3HYPDH, L3MBTL1, L3MBTL2, L3MBTL3, L3MBTL4, LACC1, LACTB, LACTB2, LAD1, LAGE3, LAIR1, LAMA1, LAMA2, LAMA3, LAMA4, LAMA5, LAMB1, LAMB2,
LAMB3, LAMB4, LAMC1, LAMC2, LAMP1, LAMP2, LAMP5, LAMTOR1, LAMTOR2, LAMTOR3, LAMTOR4, LAMTOR5, LANCL1, LANCL2, LANCL3, LAP3, LAPTM4A, LAPTM4B, LAPTM5, LARGE1, LARP1, LARP1B, LARP4, LARP4B, LARP6,
LARP7, LARS1, LARS2, LAS1L, LASP1, LAT, LAT2, LATS1, LATS2, LAYN, LBH, LBP, LBR, LBX1, LBX2, LCA5, LCAT, LCLAT1, LCMT1, LCMT2, LCN10, LCN12, LCN8, LCNL1, LCOR,
LCORL, LCP1, LCP2, LCT, LDAF1, LDAH, LDB1, LDB2, LDB3, LDHA, LDHAL6A, LDHAL6B, LDHB, LDHD, LDLR, LDLRAD2, LDLRAD3, LDLRAD4, LDLRAP1, LDOC1, LEAP2, LEF1, LEFTY1, LEFTY2, LELP1,
LEMD2, LEMD3, LENEP, LENG1, LENG8, LENG9, LEO1, LEP, LEPR, LEPROT, LEPROTL1, LETM1, LETM2, LETMD1, LEUTX, LFNG, LGALS1, LGALS12, LGALS3, LGALS3BP, LGALS8, LGALS9, LGALS9B, LGALS9C, LGALSL,
LGI1, LGI2, LGI3, LGI4, LGMN, LGR4, LGR6, LGSN, LHB, LHCGR, LHFPL2, LHFPL4, LHFPL6, LHPP, LHX1, LHX5, LHX6, LIAS, LIAT1, LIF, LIFR, LIG1, LIG3, LIG4, LILRA4,
LILRB2, LILRB4, LILRB5, LIMA1, LIMCH1, LIMD1, LIMD2, LIME1, LIMK1, LIMK2, LIMS1, LIMS2, LIN28A, LIN52, LIN54, LIN7A, LIN7B, LIN7C, LIN9, LINC01548, LINC01549, LINC01555, LINC01558, LINC01560, LINC01588,
LINC01599, LINC01620, LINC02691, LINC02692, LINC02693, LINC02868, LINC02871, LINC02872, LINC02875, LINC02897, LINC02898, LINC02902, LINC02903, LINC02907, LINC02914, LINC03042, LINC03122, LINGO1, LINGO2, LINGO3, LINGO4, LINS1, LIPA, LIPC, LIPE,
LIPG, LIPI, LIPJ, LIPK, LIPN, LIPT1, LIPT2, LITAF, LIX1, LIX1L, LKAAEAR1, LL0XNC01-19D8, LLGL1, LLGL2, LLPH, LMAN1, LMAN1L, LMAN2, LMAN2L, LMBR1, LMBR1L, LMBRD1, LMBRD2, LMCD1, LMF1,
LMF2, LMLN, LMNA, LMNB1, LMNB2, LMNTD1, LMNTD2, LMO2, LMO3, LMO4, LMO7, LMO7DN, LMOD1, LMOD2, LMOD3, LMTK1, LMTK2, LMX1A, LNP1, LNPEP, LNPK, LNX1, LNX2, LOC100128264, LOC100128374,
LOC100131514, LOC100132247, LOC100132731, LOC100288332, LOC100288336, LOC100288966, LOC100506127, LOC100506302, LOC100508383, LOC100652824, LOC100653515, LOC100996378, LOC100996643, LOC101059935, LOC101060037, LOC101060360, LOC101060440, LOC124907423, LOC151174, LOC152586, LOC285095, LOC388813, LOC389603, LOC400891, LOC728741,
LOC728763, LOC729974, LOC81691, LOH12CR2, LONP1, LONP2, LONRF1, LONRF2, LOX, LOXHD1, LOXL1, LOXL2, LOXL3, LOXL4, LPA, LPAR1, LPAR2, LPAR3, LPAR5, LPAR6, LPCAT1, LPCAT2, LPCAT4, LPGAT1, LPIN1,
LPIN2, LPIN3, LPL, LPP, LPXN, LRATD1, LRATD2, LRBA, LRCH1, LRCH2, LRCH3, LRCH4, LRFN1, LRFN2, LRFN3, LRFN4, LRG1, LRGUK, LRIF1, LRIG1, LRIG2, LRIG3, LRIT3, LRMDA, LRP1,
LRP10, LRP11, LRP12, LRP2, LRP2BP, LRP3, LRP4, LRP5, LRP5L, LRP6, LRPAP1, LRPPRC, LRR1, LRRC1, LRRC10, LRRC10B, LRRC14, LRRC14B, LRRC15, LRRC17, LRRC18, LRRC19, LRRC2, LRRC20, LRRC23,
LRRC25, LRRC26, LRRC27, LRRC28, LRRC3, LRRC31, LRRC32, LRRC34, LRRC37A, LRRC37A2, LRRC37A3, LRRC37B, LRRC38, LRRC39, LRRC3B, LRRC4, LRRC40, LRRC41, LRRC42, LRRC43, LRRC45, LRRC47, LRRC49, LRRC4B, LRRC4C,
LRRC52, LRRC55, LRRC56, LRRC57, LRRC58, LRRC59, LRRC61, LRRC63, LRRC66, LRRC69, LRRC70, LRRC72, LRRC73, LRRC74A, LRRC75A, LRRC75B, LRRC8A, LRRC8B, LRRC8C, LRRC8D, LRRC8E, LRRC9, LRRCC1, LRRD1, LRRFIP1,
LRRFIP2, LRRIQ1, LRRIQ3, LRRK1, LRRK2, LRRN1, LRRN2, LRRN3, LRRN4, LRRN4CL, LRRTM1, LRRTM2, LRSAM1, LRTM1, LRTM2, LRTM3, LRWD1, LSAMP, LSG1, LSM1, LSM10, LSM11, LSM12, LSM14B, LSM3,
LSM4, LSM5, LSM6, LSM7, LSMEM1, LSMEM2, LSP1, LSR, LSS, LST1, LTA4H, LTAP1, LTB4R2, LTBP1, LTBP2, LTBP3, LTBP4, LTBR, LTF, LTN1, LTO1, LTV1, LUC7L, LUC7L2, LUC7L3,
LUM, LURAP1, LURAP1L, LUZP1, LUZP2, LVRN, LXN, LY6E, LY6G5B, LY6K, LY75-CD302, LY86, LY96, LYAR, LYL1, LYLDT1, LYNX1, LYPD1, LYPD2, LYPD3, LYPD6, LYPD6B, LYPLA1, LYPLA2, LYPLAL1,
LYRM1, LYRM4, LYRM7, LYRM9, LYSET, LYSMD1, LYSMD2, LYSMD3, LYSMD4, LYST, LYVE1, LYZ, LYZL1, LYZL2, LYZL4, LZIC, LZTFL1, LZTR1, LZTS1, LZTS2, LZTS3, M1AP, M6PR, MAB21L3, MAB21L4,
MACC1, MACF1, MACIR, MACO1, MACROD1, MACROD2, MACROH2A1, MACROH2A2, MAD1L1, MAD2L1, MAD2L1BP, MAD2L2, MADD, MAEA, MAEL, MAF, MAF1, MAFB, MAFF, MAFG, MAFK, MAG, MAGEA4, MAGEB16, MAGEB17,
MAGEB18, MAGEB4, MAGED1, MAGED2, MAGED4B, MAGEE1, MAGEE2, MAGEF1, MAGEH1, MAGI1, MAGI2, MAGI3, MAGIX, MAGOH, MAGOHB, MAGT1, MAIP1, MAK, MAK16, MAL, MALL, MALRD1, MALSU1, MALT1, MAMDC2,
MAMDC4, MAML1, MAML2, MAML3, MAMLD1, MAMSTR, MAN1A1, MAN1A2, MAN1B1, MAN1C1, MAN2A1, MAN2A2, MAN2B1, MAN2B2, MAN2C1, MANBA, MANBAL, MANEA, MANF, MANSC1, MANSC4, MAOA, MAOB, MAP10, MAP1A,
MAP1B, MAP1LC3A, MAP1LC3B, MAP1LC3B2, MAP1S, MAP2, MAP2K1, MAP2K2, MAP2K3, MAP2K4, MAP2K5, MAP2K6, MAP2K7, MAP3K1, MAP3K10, MAP3K11, MAP3K12, MAP3K13, MAP3K15, MAP3K19, MAP3K2, MAP3K20, MAP3K3, MAP3K4, MAP3K5,
MAP3K6, MAP3K7, MAP3K7CL, MAP3K8, MAP4, MAP4K1, MAP4K2, MAP4K3, MAP4K4, MAP4K5, MAP6, MAP6D1, MAP7, MAP7D1, MAP7D2, MAP7D3, MAP9, MAPDA, MAPK1, MAPK10, MAPK11, MAPK12, MAPK13, MAPK14, MAPK15,
MAPK1IP1L, MAPK3, MAPK4, MAPK6, MAPK7, MAPK8, MAPK8IP1, MAPK8IP2, MAPK8IP3, MAPK9, MAPKAP1, MAPKAPK2, MAPKAPK3, MAPKAPK5, MAPKBP1, MAPRE1, MAPRE2, MAPRE3, MAPT, MARCHF1, MARCHF10, MARCHF2, MARCHF3, MARCHF4, MARCHF5,
MARCHF6, MARCHF7, MARCHF8, MARCHF9, MARCKS, MARCKSL1, MARCO, MARF1, MARK1, MARK2, MARK3, MARK4, MARS1, MARVELD3, MAS1, MASP1, MASP2, MAST2, MAST3, MAST4, MASTL, MAT2A, MAT2B, MATCAP1, MATCAP2,
MATK, MATN2, MATR3, MAU2, MAVS, MAX, MAZ, MB, MB21D2, MBD1, MBD2, MBD3, MBD3L1, MBD3L2, MBD3L3, MBD3L4, MBD3L5, MBD4, MBD5, MBD6, MBIP, MBL2, MBLAC2, MBNL1, MBNL2,
MBNL3, MBOAT1, MBOAT2, MBOAT7, MBP, MBTD1, MBTPS1, MBTPS2, MC4R, MC5R, MCAM, MCAT, MCC, MCCC1, MCCC2, MCEE, MCEMP1, MCF2, MCF2L, MCF2L2, MCFD2, MCHR1, MCIDAS, MCL1, MCM10,
MCM2, MCM3, MCM3AP, MCM4, MCM5, MCM6, MCM7, MCM8, MCM9, MCMBP, MCOLN1, MCOLN3, MCPH1, MCRIP1, MCRIP2, MCRS1, MCTP1, MCTP2, MCTS1, MCU, MCUB, MCUR1, MDFIC, MDGA1, MDH1,
MDH1B, MDH2, MDK, MDM2, MDM4, MDN1, MDP1, ME1, ME2, ME3, MEA1, MEAF6, MEAK7, MECP2, MECR, MED1, MED10, MED11, MED12, MED12L, MED13, MED13L, MED14, MED15, MED16,
MED17, MED18, MED19, MED20, MED21, MED22, MED23, MED24, MED25, MED26, MED27, MED28, MED29, MED30, MED31, MED4, MED6, MED7, MED8, MED9, MEDAG, MEF2A, MEF2C, MEF2D, MEGF10,
MEGF11, MEGF6, MEGF8, MEGF9, MEI1, MEIOB, MEIOC, MEIOSIN, MEIS1, MEIS2, MEIS3, MELK, MELTF, MEN1, MEOX1, MEOX2, MEP1A, MEPCE, MEPE, MERTK, MESD, MEST, MET, METAP1, METAP1D,
METAP2, METRN, METRNL, METTL1, METTL13, METTL14, METTL15, METTL16, METTL17, METTL18, METTL21A, METTL21C, METTL22, METTL23, METTL24, METTL25, METTL25B, METTL26, METTL2A, METTL2B, METTL3, METTL4, METTL5, METTL6, METTL8,
METTL9, MEX3C, MEX3D, MFAP1, MFAP2, MFAP3, MFAP3L, MFAP4, MFAP5, MFF, MFGE8, MFHAS1, MFN1, MFN2, MFNG, MFRP, MFSD1, MFSD11, MFSD12, MFSD6, MFSD6L, MFSD8, MGA, MGARP, MGAT1,
MGAT2, MGAT3, MGAT4A, MGAT4B, MGAT4C, MGAT5, MGLL, MGME1, MGMT, MGP, MGRN1, MGST1, MGST2, MGST3, MIA2, MIA3, MIB1, MIB2, MICAL1, MICAL2, MICALL1, MICALL2, MICOS10, MICOS13, MICU1,
MICU2, MICU3, MID1, MID1IP1, MID2, MIDEAS, MIDN, MIEF1, MIEF2, MIEN1, MIER1, MIER2, MIER3, MIF, MIF4GD, MIGA1, MIGA2, MIIP, MIMS1, MIMS2, MINAR2, MINDY1, MINDY2, MINDY3, MINK1,
MINPP1, MIOS, MIPEP, MIPOL1, MIR1-1HG, MIR1915HG, MIR9-1HG, MIS12, MIS18A, MIS18BP1, MISO1, MITD1, MITF, MIX23, MKI67, MKKS, MKLN1, MKNK1, MKNK2, MKRN1, MKRN2, MKRN3, MKS1, MLANA, MLC1,
MLEC, MLF1, MLF2, MLH1, MLH3, MLIP, MLKL, MLLT1, MLLT10, MLLT11, MLLT3, MLLT6, MLPH, MLST8, MLX, MLXIP, MLXIPL, MLYCD, MMAA, MMAB, MMACHC, MMADHC, MMD, MMD2, MME,
MMEL1, MMGT1, MMP11, MMP14, MMP15, MMP16, MMP19, MMP2, MMP23B, MMP24, MMP25, MMP26, MMP28, MMP3, MMP7, MMP8, MMRN1, MMRN2, MMS19, MMUT, MN1, MNAT1, MND1, MNDA, MNMIP1,
MNS1, MNT, MOAP1, MOB1A, MOB1B, MOB2, MOB3A, MOB3B, MOB3C, MOB4, MOCOS, MOCS1, MOCS2, MOCS3, MOGAT1, MOGAT2, MOGAT3, MOGS, MOK, MON1A, MON1B, MON2, MORC2, MORC3, MORC4,
MORF4L1, MORF4L2, MORN1, MORN2, MORN3, MORN4, MORN5, MOS, MOSPD1, MOSPD2, MOSPD3, MOV10, MOV10L1, MOXD1, MPC1, MPC2, MPDU1, MPDZ, MPEG1, MPG, MPHOSPH10, MPHOSPH6, MPHOSPH8, MPHOSPH9, MPI,
MPLKIP, MPND, MPP1, MPP2, MPP3, MPP7, MPPE1, MPPED2, MPRIP, MPST, MPV17, MPV17L, MPZ, MPZL1, MPZL2, MPZL3, MR1, MRAP, MRAS, MRC1, MRC2, MRE11, MRFAP1, MRFAP1L1, MRGBP,
MRGPRD, MRGPRF, MRI1, MRM1, MRM2, MRM3, MRNIP, MROH1, MROH2A, MROH2B, MROH8, MROH9, MRPL1, MRPL10, MRPL11, MRPL13, MRPL14, MRPL15, MRPL16, MRPL17, MRPL18, MRPL19, MRPL2, MRPL20, MRPL21,
MRPL22, MRPL23, MRPL24, MRPL27, MRPL28, MRPL3, MRPL32, MRPL33, MRPL34, MRPL35, MRPL36, MRPL37, MRPL38, MRPL39, MRPL4, MRPL40, MRPL41, MRPL42, MRPL43, MRPL44, MRPL45, MRPL47, MRPL48, MRPL49, MRPL50,
MRPL51, MRPL52, MRPL53, MRPL54, MRPL55, MRPL57, MRPL58, MRPL9, MRPS10, MRPS11, MRPS12, MRPS14, MRPS15, MRPS16, MRPS17, MRPS18A, MRPS18C, MRPS2, MRPS21, MRPS22, MRPS23, MRPS24, MRPS25, MRPS26, MRPS27,
MRPS28, MRPS30, MRPS31, MRPS33, MRPS34, MRPS35, MRPS5, MRPS6, MRPS7, MRPS9, MRRF, MRS2, MRTFA, MRTFB, MRTO4, MS4A1, MS4A13, MS4A3, MS4A4A, MS4A5, MS4A6A, MS4A7, MS4A8, MSANTD2, MSANTD4,
MSC, MSH2, MSH3, MSH4, MSH6, MSI1, MSI2, MSL1, MSL2, MSL3, MSLN, MSMB, MSMO1, MSMP, MSN, MSR1, MSRA, MSRB1, MSRB2, MSRB3, MSS51, MST1, MST1R, MSTN, MSTO1,
MSX1, MT-ATP6, MT-ATP8, MT-CO1, MT-CO2, MT-CO3, MT-CYB, MT-ND1, MT-ND2, MT-ND3, MT-ND4, MT-ND4L, MT-ND5, MT-ND6, MT1E, MT1F, MT1G, MT1H, MT1M, MT1X, MT2A, MT3, MTA1, MTA2, MTA3,
MTAP, MTARC1, MTARC2, MTCH1, MTCH2, MTCL1, MTCL2, MTCL3, MTCP1, MTDH, MTERF1, MTERF2, MTERF3, MTERF4, MTF1, MTF2, MTFMT, MTFP1, MTFR1, MTFR1L, MTFR2, MTG1, MTG2, MTHFD1, MTHFD1L,
MTHFD2, MTHFD2L, MTHFR, MTHFS, MTHFSD, MTIF2, MTIF3, MTM1, MTMR1, MTMR10, MTMR11, MTMR12, MTMR14, MTMR2, MTMR3, MTMR4, MTMR6, MTMR9, MTNAP1, MTO1, MTOR, MTPAP, MTPN, MTR, MTRES1,
MTREX, MTRF1, MTRF1L, MTRFR, MTRR, MTSS1, MTSS2, MTTP, MTURN, MTUS1, MTUS2, MTX1, MTX2, MTX3, MUC1, MUC2, MUC20, MUC3A, MUC7, MUCL1, MUL1, MUM1, MUS81, MUSK, MUSTN1,
MUTYH, MVB12A, MVB12B, MVD, MVK, MVP, MX1, MX2, MXD1, MXD4, MXI1, MXRA5, MXRA7, MXRA8, MYADM, MYADML2, MYB, MYBBP1A, MYBL1, MYBL2, MYBPC1, MYBPC3, MYBPHL, MYC, MYCBP,
MYCBP2, MYCBPAP, MYCT1, MYD88, MYDGF, MYEF2, MYEOV, MYF5, MYG1, MYH1, MYH10, MYH11, MYH14, MYH15, MYH2, MYH3, MYH6, MYH7, MYH7B, MYH8, MYH9, MYL1, MYL10, MYL11, MYL12A,
MYL12B, MYL2, MYL3, MYL4, MYL5, MYL6, MYL6B, MYL7, MYL9, MYLIP, MYLK, MYLK3, MYLK4, MYMK, MYNN, MYO10, MYO18A, MYO18B, MYO19, MYO1A, MYO1B, MYO1C, MYO1D, MYO1E, MYO1F,
MYO1H, MYO3B, MYO5A, MYO5B, MYO5C, MYO6, MYO7A, MYO9A, MYO9B, MYOC, MYOCD, MYOD1, MYOF, MYOG, MYOM1, MYOM2, MYOM3, MYORG, MYOT, MYOZ1, MYOZ2, MYOZ3, MYPN, MYPOP, MYRF,
MYRIP, MYSM1, MYT1, MYT1L, MZB1, MZF1, MZT1, MZT2A, MZT2B, N4BP1, N4BP2, N4BP2L1, N4BP2L2, N4BP3, NAA10, NAA11, NAA15, NAA16, NAA20, NAA25, NAA30, NAA35, NAA38, NAA40, NAA50,
NAA60, NAA80, NAAA, NAALAD2, NAALADL1, NAALADL2, NAB1, NAB2, NABP1, NABP2, NACAD, NACC1, NACC2, NADK, NADK2, NADSYN1, NAE1, NAF1, NAGA, NAGK, NAGLU, NAGPA, NAIF1, NAIP, NALCN,
NALF1, NALF2, NAMPT, NAMPTP1, NANOS1, NANOS2, NANOS3, NANP, NANS, NAP1L1, NAP1L2, NAP1L3, NAP1L4, NAP1L5, NAP1L6P, NAPA, NAPB, NAPEPLD, NAPG, NAPRT, NAPSA, NARF, NARS1, NARS2, NASP,
NAT1, NAT10, NAT14, NAT16, NAT2, NAT8, NAT9, NATD1, NAV1, NAV2, NAV3, NAXD, NAXE, NBAS, NBEA, NBEAL1, NBEAL2, NBL1, NBN, NBPF11, NBPF12, NBPF14, NBPF15, NBPF20, NBPF3,
NBPF4, NBPF6, NBR1, NCALD, NCAM1, NCAM2, NCAN, NCAPD2, NCAPD3, NCAPG, NCAPG2, NCAPH, NCAPH2, NCBP1, NCBP2, NCBP3, NCCRP1, NCDN, NCEH1, NCF1, NCF2, NCF4, NCK1, NCK2, NCKAP1,
NCKAP1L, NCKAP5, NCKAP5L, NCKIPSD, NCLN, NCOA1, NCOA2, NCOA3, NCOA4, NCOA5, NCOA6, NCOA7, NCOR1, NCOR2, NCR3LG1, NCS1, NCSTN, NDC1, NDE1, NDEL1, NDFIP1, NDFIP2, NDN, NDNF, NDOR1,
NDP, NDRG1, NDRG2, NDRG3, NDRG4, NDST1, NDST2, NDST3, NDUFA1, NDUFA10, NDUFA11, NDUFA12, NDUFA13, NDUFA2, NDUFA3, NDUFA5, NDUFA6, NDUFA7, NDUFA8, NDUFA9, NDUFAB1, NDUFAF1, NDUFAF2, NDUFAF3, NDUFAF4,
NDUFAF5, NDUFAF6, NDUFAF7, NDUFAF8, NDUFB1, NDUFB10, NDUFB11, NDUFB2, NDUFB3, NDUFB4, NDUFB5, NDUFB6, NDUFB7, NDUFB8, NDUFB9, NDUFC2, NDUFS1, NDUFS2, NDUFS3, NDUFS4, NDUFS5, NDUFS6, NDUFS7, NDUFS8, NDUFV1,
NDUFV2, NDUFV3, NEB, NEBL, NECAB1, NECAB3, NECAP1, NECAP2, NECTIN1, NECTIN2, NECTIN3, NEDD1, NEDD4, NEDD4L, NEDD8, NEDD9, NEFM, NEGR1, NEIL1, NEIL2, NEK1, NEK10, NEK11, NEK2, NEK3,
NEK4, NEK5, NEK6, NEK7, NEK8, NEK9, NELFA, NELFB, NELFCD, NELL1, NELL2, NEMF, NEMP1, NEMP2, NENF, NEO1, NES, NET1, NETO2, NEU2, NEU3, NEU4, NEURL1B, NEURL4, NEUROD1,
NEUROG2, NEUROG3, NEXMIF, NEXN, NF1, NF2, NFAM1, NFASC, NFAT5, NFATC1, NFATC2, NFATC2IP, NFATC3, NFATC4, NFE2, NFE2L1, NFE2L2, NFE2L3, NFIA, NFIB, NFIC, NFIL3, NFIX, NFKB1, NFKB2,
NFKBIA, NFKBIB, NFKBID, NFKBIE, NFKBIZ, NFRKB, NFS1, NFU1, NFX1, NFXL1, NFYA, NFYB, NFYC, NGB, NGDN, NGEF, NGF, NGFR, NGLY1, NGRN, NHEJ1, NHERF1, NHERF2, NHERF4, NHLH1,
NHLH2, NHLRC2, NHLRC3, NHP2, NHS, NHSL1, NHSL2, NHSL3, NIBAN1, NIBAN2, NICN1, NICOL1, NID1, NID2, NIF3L1, NIFK, NIM1K, NIN, NINJ1, NINJ2, NINL, NIP7, NIPA1, NIPA2, NIPAL2,
NIPAL3, NIPBL, NIPSNAP1, NIPSNAP2, NIPSNAP3A, NIPSNAP3B, NISCH, NIT1, NIT2, NKAIN1, NKAIN2, NKAIN3, NKAIN4, NKAP, NKAPD1, NKAPL, NKD1, NKD2, NKG7, NKIRAS1, NKIRAS2, NKPD1, NKRF, NKTR, NKX2-3,
NKX2-5, NKX2-8, NKX3-1, NKX3-2, NLE1, NLGN1, NLGN2, NLGN4X, NLK, NLN, NLRC4, NLRC5, NLRP1, NLRP10, NLRP11, NLRP12, NLRP13, NLRP14, NLRP2, NLRP3, NLRP6, NLRP7, NLRP8, NLRP9, NLRX1,
NMB, NMD3, NME1, NME3, NME5, NME6, NME7, NME8, NME9, NMI, NMNAT1, NMNAT2, NMNAT3, NMRAL1, NMRK1, NMRK2, NMS, NMT1, NMT2, NMU, NMUR1, NMUR2, NNMT, NNT, NOA1,
NOAZFP, NOB1, NOBOX, NOC2L, NOC3L, NOC4L, NOCT, NOD1, NOD2, NODAL, NOG, NOL10, NOL11, NOL3, NOL4, NOL4L, NOL6, NOL7, NOL8, NOL9, NOLC1, NOM1, NOMO1, NOMO2, NOMO3,
NONO, NOP10, NOP14, NOP16, NOP2, NOP53, NOP56, NOP58, NOP9, NOPCHAP1, NOS2, NOS3, NOSIP, NOSTRIN, NOTCH1, NOTCH2, NOTCH2NLA, NOTCH3, NOTUM, NOVA1, NOX1, NOX4, NOXRED1, NPAP1, NPAS2,
NPAS4, NPAT, NPB, NPC1, NPC2, NPDC1, NPEPL1, NPEPPS, NPFFR1, NPFFR2, NPHP1, NPHP4, NPHS1, NPHS2, NPIPA1, NPIPA3, NPIPB7, NPL, NPLOC4, NPM1, NPM3, NPNT, NPPA, NPPB, NPPC,
NPR1, NPR2, NPR3, NPRL2, NPRL3, NPS, NPTN, NPTX2, NPTXR, NPY, NPY1R, NPY2R, NPY4R, NPY5R, NQO1, NQO2, NR0B2, NR1D1, NR1D2, NR1H2, NR1H3, NR1H4, NR2C1, NR2C2, NR2C2AP,
NR2F1, NR2F2, NR2F6, NR3C1, NR3C2, NR4A1, NR4A2, NR4A3, NR5A2, NRAP, NRARP, NRAS, NRBF2, NRBP1, NRBP2, NRCAM, NRDC, NRDE2, NREP, NRF1, NRGN, NRIP1, NRIP2, NRIP3, NRK,
NRN1, NRN1L, NRP1, NRP2, NRROS, NRSN1, NRSN2, NRTN, NRXN1, NRXN3, NSA2, NSD1, NSD2, NSD3, NSDHL, NSF, NSFL1C, NSG1, NSL1, NSMAF, NSMCE1, NSMCE2, NSMCE3, NSMCE4A, NSMF,
NSRP1, NSUN2, NSUN3, NSUN4, NSUN5, NSUN6, NSUN7, NT5C, NT5C1A, NT5C2, NT5C3A, NT5C3B, NT5DC1, NT5DC2, NT5DC4, NT5E, NT5M, NTAN1, NTAQ1, NTF3, NTF4, NTHL1, NTMT1, NTN1, NTN4,
NTNG2, NTPCR, NTRK1, NTRK2, NTRK3, NUAK1, NUAK2, NUB1, NUBP1, NUBP2, NUBPL, NUCB1, NUCB2, NUCKS1, NUCLEOLIN, NUDC, NUDCD1, NUDCD2, NUDCD3, NUDT1, NUDT12, NUDT13, NUDT14, NUDT15, NUDT16,
NUDT16L1, NUDT17, NUDT18, NUDT19, NUDT2, NUDT21, NUDT22, NUDT4, NUDT5, NUDT6, NUDT7, NUDT8, NUDT9, NUFIP1, NUFIP2, NUMA1, NUMB, NUMBL, NUP107, NUP133, NUP153, NUP155, NUP160, NUP188, NUP205,
NUP214, NUP35, NUP37, NUP42, NUP43, NUP50, NUP54, NUP58, NUP62, NUP85, NUP88, NUP93, NUP98, NUPR1, NUS1, NUTF2, NUTM1, NUTM2D, NVL, NWD1, NXF1, NXF3, NXF5, NXN, NXNL1,
NXPE2, NXPE3, NXPH1, NXPH2, NXPH3, NXPH4, NXT1, NXT2, NYAP1, NYAP2, NYNRIN, OAF, OARD1, OAS1, OAS2, OAS3, OAT, OAZ1, OAZ2, OAZ3, OBI1, OBP2A, OBSCN, OBSCN-AS1, OBSL1,
OCA2, OCEL1, OCIAD1, OCIAD2, OCLN, OCRL, OCSTAMP, ODAD1, ODC1, ODF1, ODF2, ODF2L, ODR4, OFCC1, OFD1, OGA, OGDH, OGDHL, OGFOD1, OGFOD2, OGFOD3, OGFR, OGFRL1, OGG1, OGN,
OGT, OIP5, OIT3, OLA1, OLAH, OLFM1, OLFM2, OLFML1, OLFML2A, OLFML2B, OLFML3, OLIG3, OLR1, OMA1, OMD, OOSP1, OOSP2, OPA1, OPA3, OPCML, OPHN1, OPN3, OPN4, OPRD1, OPTC,
OPTN, OR10AD1, OR10K1, OR10K2, OR10Q1, OR10R2, OR10S1, OR10V1, OR10X1, OR10Z1, OR13C3, OR13D1, OR14A2, OR14K1, OR1B1, OR1S1, OR1S2, OR2AK2, OR2B11, OR2D3, OR2K2, OR2M4, OR2T10, OR2T11, OR2W3,
OR4C15, OR4C3, OR4C5, OR4K1, OR4K15, OR4Q3, OR51E1, OR51G1, OR51J1, OR51M1, OR51T1, OR5A2, OR5F1, OR5L1, OR5L2, OR5P3, OR5T1, OR5T2, OR5T3, OR5V1, OR6C6, OR6K3, OR6M1, OR6P1, OR6T1,
OR7A5, OR8D1, OR8K1, OR8S1, OR8U3, OR9K2, ORAI1, ORAI2, ORAI3, ORC1, ORC2, ORC3, ORC4, ORC5, ORC6, ORM1, ORM2, ORMDL1, ORMDL2, ORMDL3, OS9, OSBP, OSBP2, OSBPL10, OSBPL11,
OSBPL1A, OSBPL2, OSBPL3, OSBPL5, OSBPL6, OSBPL7, OSBPL8, OSBPL9, OSCP1, OSER1, OSGEP, OSGEPL1, OSGIN1, OSGIN2, OSMR, OSR1, OSR2, OSTC, OSTF1, OSTM1, OSTN, OTOA, OTOF, OTOGL, OTOP1,
OTOP2, OTOP3, OTOR, OTP, OTUB1, OTUD1, OTUD3, OTUD4, OTUD5, OTUD6A, OTUD6B, OTUD7A, OTUD7B, OTULIN, OVCH1, OVGP1, OVOL2, OXA1L, OXCT1, OXCT2, OXER1, OXLD1, OXNAD1, OXR1, OXSM,
OXSR1, OXTR, P2RX1, P2RX2, P2RX3, P2RX4, P2RX5, P2RX6, P2RX7, P2RY1, P2RY10, P2RY11, P2RY13, P2RY14, P2RY2, P2RY4, P2RY6, P2RY8, P3H1, P3H2, P3H4, P4HA1, P4HA2, P4HA3, P4HB,
P4HTM, PA2G4, PAAF1, PABIR1, PABIR2, PABIR3, PABPC1, PABPC1L, PABPC1L2A, PABPC3, PABPC4, PABPC5, PABPN1, PACC1, PACRG, PACRGL, PACS1, PACS2, PACSIN1, PACSIN3, PADI3, PADI4, PAEP, PAF1, PAFAH1B1,
PAFAH1B2, PAFAH1B3, PAFAH2, PAG1, PAGE2, PAGE2B, PAGE3, PAGE5, PAGR1, PAICS, PAIP1, PAIP2, PAIP2B, PAK1, PAK1IP1, PAK2, PAK4, PAK5, PAK6, PAK6-AS1, PALB2, PALD1, PALLD, PALM, PALM2AKAP2,
PALM3, PALMD, PALS1, PALS2, PAM, PAM16, PAMR1, PAN2, PAN3, PANK1, PANK2, PANK3, PANK4, PANX1, PAOX, PAPLN, PAPOLA, PAPOLB, PAPOLG, PAPPA, PAPSS1, PAPSS2, PAQR3, PAQR4, PAQR6,
PAQR7, PAQR8, PAQR9, PARD3, PARD3B, PARD6A, PARD6B, PARD6G, PARK7, PARL, PARM1, PARN, PARP1, PARP10, PARP11, PARP12, PARP14, PARP16, PARP2, PARP3, PARP4, PARP6, PARP8, PARP9, PARPBP,
PARS2, PARVA, PARVB, PARVG, PASK, PATJ, PATL1, PATL2, PATZ1, PAWR, PAX3, PAX4, PAX5, PAX6, PAX9, PAXBP1, PAXIP1, PAXX, PBDC1, PBK, PBLD, PBRM1, PBX1, PBX3, PBXIP1,
PC, PCARE, PCBD1, PCBD2, PCBP1, PCBP2, PCBP3, PCBP4, PCCA, PCCB, PCDH1, PCDH10, PCDH11X, PCDH11Y, PCDH12, PCDH17, PCDH18, PCDH19, PCDH20, PCDH7, PCDH8, PCDH9, PCDHAC2, PCDHB1, PCDHB10,
PCDHB11, PCDHB12, PCDHB15, PCDHB16, PCDHB3, PCDHB4, PCDHB5, PCDHB6, PCDHB7, PCDHB8, PCDHGC4, PCED1A, PCED1B, PCF11, PCGF1, PCGF2, PCGF3, PCGF5, PCGF6, PCID2, PCIF1, PCK1, PCK2, PCLO, PCM1,
PCMT1, PCMTD1, PCMTD2, PCNA, PCNP, PCNT, PCNX1, PCNX2, PCNX3, PCNX4, PCOLCE, PCOLCE2, PCP4, PCSK1, PCSK2, PCSK4, PCSK5, PCSK6, PCSK7, PCTP, PCYOX1, PCYOX1L, PCYT1A, PCYT1B, PCYT2,
PDAP1, PDC, PDCD1, PDCD10, PDCD11, PDCD1LG2, PDCD2, PDCD2L, PDCD4, PDCD5, PDCD6, PDCD6IP, PDCD7, PDCL, PDCL2, PDCL3, PDE10A, PDE11A, PDE12, PDE1A, PDE1B, PDE1C, PDE2A, PDE3A, PDE3B,
PDE4A, PDE4B, PDE4C, PDE4D, PDE4DIP, PDE5A, PDE6A, PDE6B, PDE6D, PDE7A, PDE7B, PDE8A, PDE8B, PDE9A, PDGFA, PDGFB, PDGFC, PDGFD, PDGFRA, PDGFRB, PDGFRL, PDHA1, PDHA2, PDHB, PDHX,
PDIA2, PDIA3, PDIA4, PDIA5, PDIA6, PDIK1L, PDILT, PDK1, PDK2, PDK3, PDK4, PDLIM1, PDLIM3, PDLIM4, PDLIM5, PDLIM7, PDP1, PDP2, PDPK1, PDPN, PDPR, PDRG1, PDS5A, PDS5B, PDSS1,
PDSS2, PDXDC1, PDXK, PDXP, PDZD11, PDZD2, PDZD4, PDZD8, PDZD9, PDZK1, PDZRN3, PDZRN4, PEA15, PEAK1, PEAK3, PEAR1, PEBP1, PEBP4, PECR, PEDS1, PEF1, PEG3, PELI1, PELI2, PELI3,
PELO, PELP1, PEMT, PENK, PEPD, PER1, PER2, PER3, PERM1, PERP, PES1, PET100, PET117, PEX1, PEX10, PEX11A, PEX11B, PEX12, PEX13, PEX14, PEX16, PEX19, PEX2, PEX26, PEX3

Set: Cardiac_muscle
